Posterior Choroidal Artery Infarction
Homo sapiens, DisGeNET, all sources

UMLS: C0887799
Class: Disease or Syndrome

Score 0.3 or more (11):
ADH1B ALOX5AP F2 F5 HBA1 NOS3 NPY PLAT PLAU PRKCH VDR
